# phosphatidylinositol 3-kinase complex, class IB

Organism: Sus scrofa
Source: Gene Ontology annotations
Aspect: cellular component
Evidence codes: IBA biological aspect of ancestor; IDA direct assay; IEA electronic annotation

A class I phosphatidylinositol 3-kinase complex that possesses 1-phosphatidylinositol-4-phosphate 3-kinase activity; comprises a catalytic class IB phosphoinositide 3-kinase (PI3K) subunit and an associated regulatory subunit that is larger than, and unrelated to, the p85 proteins present in class IA complexes. Class IB PI3Ks are stimulated by G-proteins and do not interact with the SH2-domain containing adaptors that bind to Class IA PI3Ks.

Genes annotated directly (3):
- PIK3CG (phosphatidylinositol-4,5-bisphosphate 3-kinase catalytic subunit gamma): part of, IBA; IEA
- PIK3R5 (phosphoinositide-3-kinase regulatory subunit 5): part of, IDA PMID:12507995; IEA
- PIK3R6 (phosphoinositide-3-kinase regulatory subunit 6): part of, IEA

Identifier: GO:0005944
Synonyms: 1-phosphatidylinositol-4-phosphate 3-kinase, class IB complex; class IB PI3K complex; phosphoinositide 3-kinase complex, class IB
Parent terms: is a phosphatidylinositol 3-kinase complex, class I
